Organism: Homo sapiens
Source: Enrichr library Orphanet Augmented 2021
Set type: genes associated with a disease
Resource: http://www.orphadata.org/

Genes (101):
- QTRT2 (queuine tRNA-ribosyltransferase accessory subunit 2)
- FANCM (FA complementation group M)
- ZNF430 (zinc finger protein 430)
- MCPH1 (microcephalin 1)
- ALG11 (ALG11 alpha-1,2-mannosyltransferase)
- METTL8 (methyltransferase 8, tRNA N3-cytidine)
- BDP1 (BDP1 general transcription factor IIIB subunit)
- PPIP5K2 (diphosphoinositol pentakisphosphate kinase 2)
- LINS1 (lines homolog 1)
- ZNF675 (zinc finger protein 675)
- TYW5 (tRNA-yW synthesizing protein 5)
- LLPH (LLP homolog, long-term synaptic facilitation factor)
- RBM41 (RNA binding motif protein 41)
- TRNT1 (tRNA nucleotidyl transferase 1)
- MMS22L (MMS22 like, DNA repair protein)
- GPATCH2 (G-patch domain containing 2)
- USP45 (ubiquitin specific peptidase 45)
- ARMC8 (armadillo repeat containing 8)
- CEP57L1 (centrosomal protein 57 like 1)
- CEP135 (centrosomal protein 135)
- CCDC18 (coiled-coil domain containing 18)
- NPAT (nuclear protein, coactivator of histone transcription)
- SCLT1 (sodium channel and clathrin linker 1)
- MYNN (myoneurin)
- ZNF765 (zinc finger protein 765)
- KIAA1586 (KIAA1586)
- ZNF674 (zinc finger protein 674)
- METTL6 (methyltransferase 6, tRNA N3-cytidine)
- NAA25 (N-alpha-acetyltransferase 25, NatB auxiliary subunit)
- DNAJC24 (DnaJ heat shock protein family (Hsp40) member C24)
- ZNF124 (zinc finger protein 124)
- PUS7L (pseudouridine synthase 7 like)
- DDX18 (DEAD-box helicase 18)
- ZNF567 (zinc finger protein 567)
- MPHOSPH9 (M-phase phosphoprotein 9)
- MITD1 (microtubule interacting and trafficking domain containing 1)
- ZMYM5 (zinc finger MYM-type containing 5)
- POLK (DNA polymerase kappa)
- CEP152 (centrosomal protein 152)
- CDC73 (cell division cycle 73)
- USP37 (ubiquitin specific peptidase 37)
- SRFBP1 (serum response factor binding protein 1)
- ZNF480 (zinc finger protein 480)
- NEMF (nuclear export mediator factor)
- ZNF557 (zinc finger protein 557)
- PMS1 (PMS1 homolog 1, mismatch repair system component)
- EXOSC3 (exosome component 3)
- DCUN1D1 (defective in cullin neddylation 1 domain containing 1)
- TBC1D31 (TBC1 domain family member 31)
- TAMM41 (TAM41 mitochondrial translocator assembly and maintenance homolog)
- KIN (Kin17 DNA and RNA binding protein)
- STX17 (syntaxin 17)
- FBXO22 (F-box protein 22)
- RO60 (Ro60, Y RNA binding protein)
- ZRANB3 (zinc finger RANBP2-type containing 3)
- PGBD2 (piggyBac transposable element derived 2)
- CCDC90B (coiled-coil domain containing 90B)
- ABRAXAS1 (abraxas 1, BRCA1 A complex subunit)
- TRPM7 (transient receptor potential cation channel subfamily M member 7)
- KRABD5 (KRAB domain containing 5)
- TRDMT1 (tRNA aspartic acid methyltransferase 1)
- RSRC1 (arginine and serine rich coiled-coil 1)
- CEP83 (centrosomal protein 83)
- RPAP3 (RNA polymerase II associated protein 3)
- METTL25 (methyltransferase like 25)
- UTP15 (UTP15 small subunit processome component)
- MTHFD2L (methylenetetrahydrofolate dehydrogenase (NADP+ dependent) 2 like)
- THUMPD1 (THUMP domain 1 NAT10 acetyltransferase adaptor)
- INTS6 (integrator complex subunit 6)
- ATAD2B (ATPase family AAA domain containing 2B)
- RBBP5 (RB binding protein 5, histone lysine methyltransferase complex subunit)
- CHORDC1 (cysteine and histidine rich domain containing 1)
- MTERF1 (mitochondrial transcription termination factor 1)
- EIF4E (eukaryotic translation initiation factor 4E)
- SBNO1 (strawberry notch homolog 1)
- THAP6 (THAP domain containing 6)
- ZNF566 (zinc finger protein 566)
- PPHLN1 (periphilin 1)
- UTP23 (UTP23 small subunit processome component)
- ZBTB35 (zinc finger and BTB domain containing 35)
- THAP5 (THAP domain containing 5)
- AFG2A (AAA ATPase AFG2A)
- GTPBP10 (GTP binding protein 10)
- TSEN2 (tRNA splicing endonuclease subunit 2)
- ORC2 (origin recognition complex subunit 2)
- DNAJC2 (DnaJ heat shock protein family (Hsp40) member C2)
- CEP76 (centrosomal protein 76)
- DLEU1 (deleted in lymphocytic leukemia 1)
- KRR1 (KRR1 small subunit processome component)
- ZNF451 (zinc finger protein 451)
- ICE2 (interactor of little elongation complex ELL subunit 2)
- G2E3 (G2/M-phase specific E3 ubiquitin protein ligase)
- DPH6 (diphthamine biosynthesis 6)
- ZBTB11 (zinc finger and BTB domain containing 11)
- SLF1 (SMC5/6 complex localization factor 1)
- FAM133B (family with sequence similarity 133 member B)
- MTO1 (mitochondrial tRNA translation optimization 1)
- DNTTIP2 (deoxynucleotidyltransferase terminal interacting protein 2)
- CCDC66 (coiled-coil domain containing 66)
- MTPAP (mitochondrial poly(A) polymerase)
- WDR89 (WD repeat domain 89)

Gene set: Congenital sideroblastic anemia-B-cell immunodeficiency-periodic fever-developmental delay syndrome ORPHA:369861
